Phenotype: sensitive to K-252a
Species: Schizosaccharomyces pombe
Database: PomBase single-locus phenotype annotations
Description: A phenotype observed in the vegetative growth phase of the life cycle in which cells show increased sensitivity to K-252a. Cells stop growing (and may die) at a concentration of K-252a that allows wild type cells to grow.
Identifier: FYPO:0000715
Synonyms: hypersensitive to K-252a; sensitive to K-252a during vegetative growth
Parent terms: is a increased sensitivity to chemical during vegetative growth

Genes whose perturbation gives this phenotype (4):
- bfr1 (plasma membrane brefeldin A efflux transporter Bfr1): bfr1delta (deletion, cell growth assay) PMID:9532803
- pap1 (DNA-binding transcription factor, oxidative stress-responsive Pap1/Caf3): pap1delta (deletion, cell growth assay) PMID:9532803
- pmd1 (leptomycin transmembrane transporter Pmd1): pmd1delta (deletion, cell growth assay) PMID:1349418
- pop1 (cullin 1 adaptor protein Pop1): pop1-364 (unknown, Not assayed or wild type, cell growth assay) PMID:9203581; pop1delta (deletion, cell growth assay) PMID:9203581
